Gene list: Hypnic headache
Species: Homo sapiens
Database: Enrichr library Rare Diseases AutoRIF ARCHS4 Predictions
Set type: genes associated with a disease
Resource: https://amp.pharm.mssm.edu/geneshot/

Genes (200):
A1BG, A1CF, AADAC, ABCB11, ABCB4, ABCC6, ABCG5, ABCG8, ACAA1, ACOT12, ACOX2, ACSM2A, ACSM2B, ACSM5, ADH1A, ADH1B, ADH1C, ADH4, ADH6, AFM, AGT, AGXT, AGXT2, AKR1C4, ALB,
ALDH1L1, ALDH2, ALDH4A1, AMBP, ANG, ANGPTL3, AOX1, APCS, APOA5, APOC1, APOC2, APOC3, APOC4, APOC4-APOC2, APOF, APOH, ARG1, ARHGEF10L, ASGR2, BAAT, BHMT2, BOK, C1orf115, C1R, C1S,
C2, C2orf72, C3, C3P1, C4A, C4B, C4BPA, C6, C8A, C8B, C8G, C9, CES1, CFB, CFH, CFHR1, CFHR2, CFHR3, CFHR4, CFHR5, CPB2, CYP27A1, CYP2C18, CYP2C8, CYP2C9,
CYP2D6, CYP2E1, CYP4A11, CYP4A22, CYP4F2, CYP8B1, DPYS, ECHDC2, ENTPD5, EPHX1, F11, F12, F13B, F2, F7, F9, FCN2, FETUB, FGA, FGB, FGG, FGL1, FMO3, FMO5, FTCD,
G6PC1, GATM, GBP7, GJB1, GLYAT, GLYCTK, GNMT, GPT, GYS2, H6PD, HAO1, HAO2, HGD, HGFAC, HNF4A, HP, HPD, HPN, HPR, HPX, HRG, HSD17B6, IGFALS, INHBC, ITIH1,
ITIH3, ITIH4, KNG1, LDHD, LPA, MAOB, MASP2, MAT1A, MBL2, MGLL, MLXIPL, MST1, MTARC2, MTND4P20, NAT2, NR1H4, NR1I2, NUCB1, OAF, ORM1, ORM2, OTC, PAH, PC, PCK1,
PCK2, PCSK6, PGLYRP2, PLG, PLGLB2, PON1, POR, PROC, PRODH2, RBP4, RGN, RP4-608O15.3, RP5-966M1.6, SAA4, SDS, SEC16B, SELENOP, SERPINA1, SERPINA11, SERPINA4, SERPINC1, SERPIND1, SERPINF2, SERPING1, SLC10A1,
SLC22A1, SLC22A7, SLC25A18, SLC25A47, SLC28A1, SLC2A2, SLC38A3, SLC66A2, SLCO1B1, SLCO2B1, TAT, TDO2, TF, TM4SF5, TMBIM1, TMEM176A, TMPRSS6, TMT1A, TNS2, UGT1A4, UGT2B10, UGT2B4, UGT2B7, UROC1, VTN
